Hypersensitivity
Homo sapiens, Comparative Toxicogenomics Database

Identifier: MESH:D006967

Marker or mechanism genes (68):
- ABCF1 (ATP binding cassette subfamily F member 1): PMID 21625544
- ALB (albumin): PMID 8431628
- CASP1 (caspase 1): PMID 21625544
- CCL11 (C-C motif chemokine ligand 11): PMID 21625544
- CCL12: PMID 21625544
- CCL17 (C-C motif chemokine ligand 17): PMID 21625544
- CCL19 (C-C motif chemokine ligand 19): PMID 21625544
- CCL2 (C-C motif chemokine ligand 2): PMID 15585374, 21625544
- CCL20 (C-C motif chemokine ligand 20): PMID 21625544
- CCL24 (C-C motif chemokine ligand 24): PMID 21625544
- CCL3 (C-C motif chemokine ligand 3): PMID 15585374, 23624239
- CCL4 (C-C motif chemokine ligand 4): PMID 15585374, 21625544
- CCL7 (C-C motif chemokine ligand 7): PMID 21625544
- CCL8 (C-C motif chemokine ligand 8): PMID 21625544
- CCL9: PMID 21625544
- CCR1 (C-C motif chemokine receptor 1): PMID 21625544
- CCR2 (C-C motif chemokine receptor 2): PMID 21625544
- CCR6 (C-C motif chemokine receptor 6): PMID 21625544
- CCR9 (C-C motif chemokine receptor 9): PMID 21625544
- CD274 (CD274 molecule): PMID 20488241, 23624239
- CD40LG (CD40 ligand): PMID 21625544
- CLEC4A (C-type lectin domain family 4 member A): PMID 23624239
- COMMD1 (copper metabolism domain containing 1): PMID 22216203
- CX3CL1 (C-X3-C motif chemokine ligand 1): PMID 21625544
- CXCL1 (C-X-C motif chemokine ligand 1): PMID 21625544
- CXCL15: PMID 21625544
- CXCL5 (C-X-C motif chemokine ligand 5): PMID 21625544
- CXCL9 (C-X-C motif chemokine ligand 9): PMID 21625544
- CXCR2 (C-X-C motif chemokine receptor 2): PMID 21625544
- CXCR3 (C-X-C motif chemokine receptor 3): PMID 21625544
- CYP1A1 (cytochrome P450 family 1 subfamily A member 1): PMID 19022366
- DSG1 (desmoglein 1): PMID 23974871
- FOXP3 (forkhead box P3): PMID 27965764
- HLA-B (major histocompatibility complex, class I, B): PMID 23541086
- HLA-DQA1 (major histocompatibility complex, class II, DQ alpha 1): PMID 8725357
- HLA-DQB1 (major histocompatibility complex, class II, DQ beta 1): PMID 8725357
- HLA-DRB1 (major histocompatibility complex, class II, DR beta 1): PMID 8725357
- HLA-DRB4 (major histocompatibility complex, class II, DR beta 4): PMID 8725357
- HLA-DRB5 (major histocompatibility complex, class II, DR beta 5): PMID 8725357
- HP (haptoglobin): PMID 16597321
- IFNG (interferon gamma): PMID 10886234, 21625544
- IL13 (interleukin 13): PMID 21625544
- IL16 (interleukin 16): PMID 23624239
- IL17A (interleukin 17A): PMID 21625544
- IL18 (interleukin 18): PMID 21625544
- IL1B (interleukin 1 beta): PMID 21625544
- IL1R1 (interleukin 1 receptor type 1): PMID 21625544
- IL1R2 (interleukin 1 receptor type 2): PMID 21625544
- IL2RB (interleukin 2 receptor subunit beta): PMID 21625544
- IL4 (interleukin 4): PMID 16095146, 21625544
- IL5RA (interleukin 5 receptor subunit alpha): PMID 21625544
- IL6 (interleukin 6): PMID 21625544
- IL6ST (interleukin 6 cytokine family signal transducer): PMID 21625544
- ITGB2 (integrin subunit beta 2): PMID 21625544
- KNG1 (kininogen 1): PMID 11160071
- MTHFR (methylenetetrahydrofolate reductase): PMID 16766537
- MYLK (myosin light chain kinase): PMID 15621374
- OVAAL (ovarian adenocarcinoma amplified long non-coding RNA): PMID 16979384, 28529457
- PF4 (platelet factor 4): PMID 21625544
- PPBP (pro-platelet basic protein): PMID 23624239
- SELP (selectin P): PMID 12929084
- SPP1 (secreted phosphoprotein 1): PMID 21625544
- TAC1 (tachykinin precursor 1): PMID 11160071
- TGFB1 (transforming growth factor beta 1): PMID 19138248, 21625544
- TNF (tumor necrosis factor): PMID 16095146, 21625544
- TNFRSF1A (TNF receptor superfamily member 1A): PMID 21625544
- TNFRSF1B (TNF receptor superfamily member 1B): PMID 21625544
- TSLP (thymic stromal lymphopoietin): PMID 33836808

Therapeutic target genes (2):
- IFNG (interferon gamma): PMID 10886234, 21625544
- MAP2K6 (mitogen-activated protein kinase kinase 6): PMID 21544193
